Organism: Homo sapiens
Source: Enrichr library ARCHS4 TFs Coexp
Set type: genes whose expression correlates most with the named gene across public RNA-seq samples
Resource: http://amp.pharm.mssm.edu/archs4

Genes (299):
ABTB1, AC112198.1, ACRBP, ADGRE1, ADGRE5, ADIPOR1, AGBL5, AKAP19, ALOX12, ANO6, AOAH, APBB1IP, AQP10, ARHGAP18, ARHGAP25, ARHGAP27, ARHGAP30, ARHGAP4, ARHGAP45, ARHGAP6, ARHGAP9, ARHGDIB, ARPC1B, ARRB2, ATP2A3,
B2M, BANK1, BEND2, BMP6, BTK, C11orf21, CABP5, CARD19, CASP4, CATSPER1, CAVIN2, CCND3, CD226, CDKN2D, CETP, CFAP161, CFP, CLEC12A, CLEC1B, CMTM5, CNST, CPNE5, CSF2RB, CTD-3214H19.16, CTDSP1,
CTDSPL, CTSA, CTSS, DAPP1, DAZAP2, DDX11L1, DDX11L10, DDX11L16, DDX11L2, DDX11L9, DOCK8, DOK2, DOK3, DPEP2, DPYD, DUSP22, DYTN, E2F6P4, EFHD2, EGF, EHD3, ELOVL7, ENKUR, ESAM, EVI2B,
F13A1, FAXDC2, FCER1G, FERMT3, FGD3, FGR, FLI1, FMNL1, FO538757.2, FRMD3, FYB1, GAS2L1, GASK1A, GCOM1, GFI1B, GGTA1P, GIMAP8, GIPC3, GLYATL1P1, GMIP, GMPR, GNG11, GP1BA, GP1BB, GP6,
GP9, GPR55, GPSM3, GPX1, GRAP2, GRK6, GSTA6P, H2AC6, H3C10, HACD4, HCLS1, HEXIM2, HLA-B, HLA-E, HPSE, IKBKG, IKZF1, IL17RA, ILK, ITGA2B, ITGB3, ITM2B, JAML, KCNA3, KIF28P,
KIF2A, LAMTOR1, LAPTM5, LAT, LCP1, LCP2, LDLRAP1, LEPROT, LGALS12, LILRA1, LILRB3, LIMS1, LIMS3, LSMEM1, LST1, LY6G6E, LY6G6F, LYN, MAP3K7CL, MARCHF2, MBNL1, METTL21EP, MFAP3L, MFNG, MFSD1,
MINDY1, MIR1199, MLH3, MMD, MOB3C, MORC1, MPEG1, MPIG6B, MPP1, MSN, MTPN, NAT8B, NCBP2L, NCF4, NCK2, NCKAP1L, NCOA4, NFE2, NT5C3A, NT5M, OAZ1, OR2B6, OR2W3, OR7E36P, OST4,
OSTF1, P2RX1, P2RY13, PADI4, PARVG, PBXIP1, PCGF5, PDZK1IP1, PEAR1, PF4, PF4V1, PIK3CD, PIP4P2, PLA2G12A, PLCB2, PLEK, PLEKHO1, PPBP, PPBPP2, PPM1M, PPP1R18, PRKAR2B, PRKCB, PRKCD, PRUNE1,
PSTPIP2, PTCRA, PTGS1, PTP4A2P2, PTPN18, PTPRJ, R3HDM4, RAB27B, RAB31, RAB32, RAB37, RAB8A, RABGAP1L, RAC2, RAP1A, RASA3, RASGRP2, RASSF5, RGS10, RGS18, RGS6, RIPOR2, RNF11, RP11-1180F24.1, RP11-142C4.4,
RP11-142C4.5, RP11-578F21.9, RP11-632K20.7, RP3-370M22.8, RPL23AP7, RRM2P3, RSU1, RUFY1, SCFD2, SCGB1C1, SCGB1C2, SELP, SEMA4D, SH3BGRL2, SH3BGRL3, SKAP2, SLA2, SLC10A3, SLFN14, SMAP2, SMIM5, SMOX, SMPD4P1, SNAP23, SNN,
SNX20, SPDYC, STK40, STX11, STXBP2, SUSD1, SYK, TAGLN2, TAL1, TBXAS1, TGFB1, THEM5, THEMIS2, TLN1, TLR1, TLR5, TLR8, TM6SF1, TMEM140, TMEM40, TMEM50A, TMEM71, TMEM91, TPST2, TRAPPC1,
TRBV7-5, TREML1, TREML3P, TRIM40, TRIM58, TSPAN33, TUBA4A, TUBA8, TUBB1, UBA7, UBL4A, UBXN11, UNC13D, VAMP7, VCL, VSIG2, VSIR, WAS, WBP2, WHAMMP2, WIPF1, XK, XXBAC-BPG32J3.20, ZNF185

Gene set: MAX human tf ARCHS4 coexpression
